Disease: Renal cyst
Species: Homo sapiens
Database: DisGeNET, all sources
UMLS: C3887499
Class: Disease or Syndrome

Score 0.1 to 0.3 (91):
- PKD1 (polycystin 1, transient receptor potential channel interacting)
- HNF1B (HNF1 homeobox B)
- PKHD1 (PKHD1 ciliary IPT domain containing fibrocystin/polyductin)
- TSC1 (TSC complex subunit 1)
- TSC2 (TSC complex subunit 2)
- FLCN (folliculin)
- HNF4A (hepatocyte nuclear factor 4 alpha)
- NOTCH2 (notch receptor 2)
- PAX2 (paired box 2)
- HNF1A (HNF1 homeobox A)
- SDCCAG8 (SHH signaling and ciliogenesis regulator SDCCAG8)
- TMEM231 (transmembrane protein 231)
- CEP290 (centrosomal protein 290)
- AKT1 (AKT serine/threonine kinase 1)
- RERE (arginine-glutamic acid dipeptide repeats)
- BBS4 (Bardet-Biedl syndrome 4)
- BLK (BLK proto-oncogene, Src family tyrosine kinase)
- BUB1B (BUB1 mitotic checkpoint serine/threonine kinase B)
- CEL (carboxyl ester lipase)
- COL4A1 (collagen type IV alpha 1 chain)
- DHCR7 (7-dehydrocholesterol reductase)
- GPC4 (glypican 4)
- FLNB (filamin B)
- GABRD (gamma-aminobutyric acid type A receptor subunit delta)
- GCK (glucokinase)
- GPC3 (glypican 3)
- GLI3 (GLI family zinc finger 3)
- HSD17B4 (hydroxysteroid 17-beta dehydrogenase 4)
- IFNG (interferon gamma)
- INS (insulin)
- PDX1 (pancreatic and duodenal homeobox 1)
- KCNJ11 (potassium inwardly rectifying channel subfamily J member 11)
- LRP5 (LDL receptor related protein 5)
- MSH3 (mutS homolog 3)
- NEUROD1 (neuronal differentiation 1)
- PAX4 (paired box 4)
- PEX1 (peroxisomal biogenesis factor 1)
- PEX6 (peroxisomal biogenesis factor 6)
- PEX10 (peroxisomal biogenesis factor 10)
- PEX13 (peroxisomal biogenesis factor 13)
- PKD2 (polycystin 2, transient receptor potential cation channel)
- PMM2 (phosphomannomutase 2)
- PRKCSH (PRKCSH beta subunit of glucosidase II)
- PTEN (phosphatase and tensin homolog)
- RAD51C (RAD51 paralog C)
- SKI (SKI proto-oncogene)
- SNRPB (small nuclear ribonucleoprotein polypeptides B and B1)
- ABCC8 (ATP binding cassette subfamily C member 8)
- TFAP2A (transcription factor AP-2 alpha)
- TTN (titin)
- ZNF148 (zinc finger protein 148)
- MKKS (MKKS centrosomal shuttling protein)
- NRIP1 (nuclear receptor interacting protein 1)
- USP9X (ubiquitin specific peptidase 9 X-linked)
- TRRAP (transformation/transcription domain associated protein)
- KLF11 (KLF transcription factor 11)
- KCNAB2 (potassium voltage-gated channel subfamily A regulatory beta subunit 2)
- IFT140 (intraflagellar transport 140)
- SRCAP (Snf2 related CREBBP activator protein)
- PUF60 (poly(U) binding splicing factor 60)
- MAPKBP1 (mitogen-activated protein kinase binding protein 1)
- RPGRIP1L (RPGRIP1 like)
- SETBP1 (SET binding protein 1)
- APPL1 (adaptor protein, phosphotyrosine interacting with PH domain and leucine zipper 1)
- COQ2 (coenzyme Q2, polyprenyltransferase)
- SEC61A1 (SEC61 translocon subunit alpha 1)
- TMEM216 (transmembrane protein 216)
- PIGT (phosphatidylinositol glycan anchor biosynthesis class T)
- LZTFL1 (leucine zipper transcription factor like 1)
- RMND1 (required for meiotic nuclear division 1 homolog)
- DYNC2I1 (dynein 2 intermediate chain 1)
- CEP55 (centrosomal protein 55)
- PDSS2 (decaprenyl diphosphate synthase subunit 2)
- WDR35 (WD repeat domain 35)
- CC2D2A (coiled-coil and C2 domain containing 2A)
- IFT80 (intraflagellar transport 80)
- PRDM16 (PR/SET domain 16)
- TMEM237 (transmembrane protein 237)
- ALG8 (ALG8 alpha-1,3-glucosyltransferase)
- CDC73 (cell division cycle 73)
- DYNC2H1 (dynein cytoplasmic 2 heavy chain 1)
- BBS10 (Bardet-Biedl syndrome 10)
- TTC21B (tetratricopeptide repeat domain 21B)
- B9D2 (B9 domain containing 2)
- CLPB (ClpB family mitochondrial disaggregase)
- DYNC2I2 (dynein 2 intermediate chain 2)
- TMEM67 (transmembrane protein 67)
- CEP120 (centrosomal protein 120)
- RNU4ATAC (RNA, U4atac small nuclear)
- TTC21B-AS1 (TTC21B antisense RNA 1)
- TTN-AS1 (TTN antisense RNA 1)

Score below 0.1, mostly text-mined (79):
- AGT (angiotensinogen)
- EPO (erythropoietin)
- VHL (von Hippel-Lindau tumor suppressor)
- MIR17 (microRNA 17)
- AVP (arginine vasopressin)
- FH (fumarate hydratase)
- PRKD1 (protein kinase D1)
- DICER1 (dicer 1, ribonuclease III)
- ANO1 (anoctamin 1)
- ARL13B (ARF like GTPase 13B)
- ALK (ALK receptor tyrosine kinase)
- AQP1 (aquaporin 1 (Colton blood group))
- CTNNB1 (catenin beta 1)
- EDN1 (endothelin 1)
- EGFR (epidermal growth factor receptor)
- EPHB2 (EPH receptor B2)
- EPOR (erythropoietin receptor)
- FABP1 (fatty acid binding protein 1)
- FGF2 (fibroblast growth factor 2)
- FGF7 (fibroblast growth factor 7)
- FKBP1A (FKBP prolyl isomerase 1A)
- MTOR (mechanistic target of rapamycin kinase)
- GNA12 (G protein subunit alpha 12)
- CXCL1 (C-X-C motif chemokine ligand 1)
- HIF1A (hypoxia inducible factor 1 subunit alpha)
- HSD17B1 (hydroxysteroid 17-beta dehydrogenase 1)
- IL6 (interleukin 6)
- CXCL8 (C-X-C motif chemokine ligand 8)
- IL18 (interleukin 18)
- LAMA5 (laminin subunit alpha 5)
- LRP2 (LDL receptor related protein 2)
- P2RX7 (purinergic receptor P2X 7)
- PAEP (progestagen associated endometrial protein)
- PDE1A (phosphodiesterase 1A)
- PIGR (polymeric immunoglobulin receptor)
- PIK3CA (phosphatidylinositol-4,5-bisphosphate 3-kinase catalytic subunit alpha)
- PIK3CB (phosphatidylinositol-4,5-bisphosphate 3-kinase catalytic subunit beta)
- PIK3CD (phosphatidylinositol-4,5-bisphosphate 3-kinase catalytic subunit delta)
- PIK3CG (phosphatidylinositol-4,5-bisphosphate 3-kinase catalytic subunit gamma)
- PREP (prolyl endopeptidase)
- MAPK1 (mitogen-activated protein kinase 1)
- REN (renin)
- SCT (secretin)
- CXCL5 (C-X-C motif chemokine ligand 5)
- CXCL12 (C-X-C motif chemokine ligand 12)
- SELE (selectin E)
- SLC12A3 (solute carrier family 12 member 3)
- SON (SON DNA and RNA binding protein)
- TFF3 (trefoil factor 3)
- TGFA (transforming growth factor alpha)
- TIMP2 (TIMP metallopeptidase inhibitor 2)
- TP53 (tumor protein p53)
- UGCG (UDP-glucose ceramide glucosyltransferase)
- IFT88 (intraflagellar transport 88)
- SOCS3 (suppressor of cytokine signaling 3)
- DLG5 (discs large MAGUK scaffold protein 5)
- IQCB1 (IQ motif containing B1)
- MFN2 (mitofusin 2)
- HDAC5 (histone deacetylase 5)
- POSTN (periostin)
- SIX2 (SIX homeobox 2)
- NES (nestin)
- KIF3A (kinesin family member 3A)
- FAN1 (FANCD2 and FANCI associated nuclease 1)
- IFT38 (intraflagellar transport 38)
- IQCE (IQ motif containing E)
- PTPN22 (protein tyrosine phosphatase non-receptor type 22)
- AHI1 (Abelson helper integration site 1)
- TESC (tescalcin)
- NUP133 (nucleoporin 133)
- INPP5E (inositol polyphosphate-5-phosphatase E)
- SMYD2 (SET and MYND domain containing 2)
- MINDY4 (MINDY lysine 48 deubiquitinase 4)
- TMEM207 (transmembrane protein 207)
- GLIS3 (GLIS family zinc finger 3)
- CYS1 (cystin 1)
- ANKS6 (ankyrin repeat and sterile alpha motif domain containing 6)
- MIR21 (microRNA 21)
- MIR378A (microRNA 378a)
